Disease: congenital fibrosis of the extraocular muscles 2
Species: Caenorhabditis elegans
Database: Alliance of Genome Resources disease annotations
Description: A congenital fibrosis of the extraocular muscles that is characterized by bilateral ptosis and restrictive ophthalmoplegia with the globes fixed in extreme abduction (exotropia) and that has material basis in homozygous mutation in the ARIX gene on chromosome 11q13.
Identifier: DOID:0081016
Synonyms: CFEOM2; congenital fibrosis of extraocular muscles 2; FEOM2 LOCUS
Parent terms: is a autosomal recessive disease; is a ptosis; is a congenital fibrosis of the extraocular muscles; is a Hereditary Eye Diseases
Evidence codes: IEA electronic annotation

Associated genes (1):
- ceh-17 (Homeobox protein ceh-17): implicated via orthology, IEA based on PHOX2A (Hsa)
